HIF1A (mouse)
Mus musculus, Enrichr library TRANSFAC and JASPAR PWMs

Set type: genes with a predicted binding motif of a transcription factor near the promoter
Resource: http://jaspar.genereg.net/html/DOWNLOAD/

Genes (1124):
Ap1ar, Tnfrsf4, Sema3b, 1700012B07Rik, Hs6st2, Mthfsd, Fam243, Lhx6, Sprr2d, Cyp4f14, Rasgrf1, Rbm27, Mtap, Ifna7, Muc5ac, St8sia6, Gga2, Agxt, Vill, Atp2b2, Rhox2d, Plec, Hrh1, Frat1, Oxtr,
Crem, Defb7, Efhc1, Art4, Nploc4, Cyp3a16, Neil3, Ptprd, Plekhb2, Eif3f, Hspa1a, Mia3, Or2t45, Coprs, Lrrc10, Sod1, Dnaaf3, Rbfa, Polr3gl, Cldn19, Foxl2, Gm5885, Or7e176, Defa40, Rbm31y,
Senp6, Atosb, Crym, Pold4, Vmn1r159, Scn9a, Nlrc4, Fn1, Ankrd61, Or1s2, F5, Nox1, Ccl26, Vgll4, Ulk1, Arhgap9, Spsb2, Vegfa, Upk3bl, Gng11, Sox4, Abcc3, Chmp6, Ak5, Me1,
BC068281, Spg21, Prickle2, Gngt1, Acsf3, Tnfrsf22, Gadd45g, Tekt4, Syt12, Srsf19, Dmrtb1, Dnai3, Medag, Shkbp1, Agfg2, Col6a2, Epha2, Gnb5, Tex13b, Serpinb6d, Tmem92, Dock11, Adad1, Spock3, Zfp945,
Cdc16, Mmp9, 1700025G04Rik, Tacr3, Nfyc, C1rb, Rnf113a2, Ccdc185, P2ry1, Aicda, Selenop, Cyp2b13, Zfp7, Itih1, Cirsr, Meox1, Cdc14a, Baiap2l1, Wbp2, Scml4, Kctd1, Rhox3e, Wnt8b, Aig1, Abca14,
Mogat1, Mgp, Dcc, Stc1, Cilp2, Fmn2, Invs, Espn, Wnt5a, Or52r1c, Or51v8, Thbs2, Tnfrsf11a, Pwwp4d, Tbx2, Serpine1, Cda, Hsp90ab1, Rgs3, Csnk1g1, Ciroz, BC125332, Kifap3, Cmpk2, Vmn1r61,
Ampd1, BC030307, Adgrg1, Scrn1, Rtn4rl2, Slc5a11, Zfp68, Csnk1g3, Hcrt, Fam81a, Arhgap33, Pdp2, Rnf19b, Ttc7b, Or8g30, Or8c17, Prap1, Frem1, Or4k15c, Fam25a, Prdm6, Stx2, Or10h1, Mypn, Slitrk2,
Hmga2, Adap2, Clk1, Olfm1, Spag9, Tfap2e, Cdk5r2, Coro2b, Vmn2r6, Or8s5, Or1n1, Myo16, Pax5, Abhd11, Tmem63a, Card6, Mab21l3, Leprotl1, Crb1, Rhob, Npffr1, Cxcl3, Vmn1r237, Snrnp25, Fgf7,
Fxyd1, Jup, Lbr, Gclc, Rfx4, Robo2, Hoxb6, Rcc1l, Lypd2, Obsl1, Tll1, Krt12, Pitpnc1, Tdrd6, Zfp248, Prop1, Sel1l2, Fcna, Npffr2, Rtkn, Cela3b, Scgb2b2, Btc, Mob3b, Slc7a12,
Ankrd34a, Dnaja1, Or5ar1, Gfod1, Cert1, Galnt18, Hmgcr, Rag1, Slc22a8, Cdh2, Plin4, Vmn1r172, Smim23, Fcamr, Kif23, Or4k15, AI118078, Pibf1, Pcdh15, Mndal, Ttpal, Prss52, Nceh1, Spatc1l, Zic4,
Hspa1b, Pla2g12a, Cyp2w1, Uncx, Acsm1, Tgfb3, Wfs1, Vmn2r55, Plb1, Kirrel3, Lmo7, Lrp3, Or8k39, Dusp16, Insyn2b, Oit3, Synb, Crtc1, Scml2, Tle4, Fyb1, Maco1, Brd7, Spire2, Lilrb4a,
Zeb2os, Gria2, Stat6, Or13p10, Gmnn, Chst4, Rbms3, Cyfip2, Dnajc11, Vmn1r206, Tlr1, Nr6a1, Rraga, Zfp846, Frem2, Lag3, Fcrl2, Bid, Ucn, Stxbp2, Sprr2i, Glra3, Ifng, Defb19, Cfap157,
Or5b112, Elavl4, Mylk, Esyt2, Mgat5b, Rspo3, Tcerg1, Rpl13, Hipk4, Arpc1a, Cd209e, Upk1b, Arhgap39, Ccdc80, Tet3, Mgat4d, Gm5087, Clec12b, Klf2, Ackr4, Zfp644, Esx1, Bcl2, BC056474, Lbh,
Thbd, Trem2, Syt17, Nxph2, Vxn, Tnfrsf13b, Fbxl4, Trim68, Fgf14, Rasal3, Iqcb1, Smdt1, Serpinc1, Grm5, Gfpt2, Tbc1d22b, Chrne, Draxin, Dusp29, Ces1f, Tecrl, BC051019, BC006779, Vmn1r90, Wdr4,
Efnb2, Ubap1, Ccn2, Lcmt1, Rabggta, Slc8b1, Cnnm4, Sell, Tbata, Pcmt1, Or52b1, Zfp111, Hps1, Nt5e, Defa26, Extl1, H4c12, Chst10, Osbpl10, Prss22, Xlr4a, Tie1, Fhl1, Ap2s1, Scgb2b19,
Hrnr, Cyp4f17, Pi4kb, ABPA, Pon1, Ifi44l, Ikbkg, Cyb561, Gm5168, Plcb1, Spryd4, Or2w3, Ostm1, Fam131c, Pdcd2l, Krtap12-1, Cd244a, Pcdhb14, Ms4a13, Chrng, Prss43, Slxl1, Serpinb6e, Slc22a16, Speer3,
Tex21, Gcm2, Tal2, Tcf7, Nup93, Mgarp, Aox3, Gm16430, Or2f1, Pvr, Tmem238, Tex35, Bcor, Scrg1, Chrnb1, Pate9, Ide, Wdfy2, Cpxcr1, Speg, Ttll1, Cdkn2a, 1700113H08Rik, Osr1, Spty2d1,
Tubb1, Ubr1, Ucma, Ccl20, Akap17b, Msl3, Ccdc89, Wfdc10, Nyap2, Spata4, Bcas1, Mettl17, Myh2, Acot10, Fads1, Fance, Ttc12, Vkorc1, Ranbp2, Gas1, Sh2d7, Ecm2, Msto1, Rhox2g, Nog,
Perp, Snrpa1, Pfkfb3, Zfp454, Zfp677, Slco2a1, Wfdc9, Man2b1, Slc12a4, H3f5, Pcdh17, Or12e9, Mindy3, Cntnap3, Or10al6, Amer3, Tmem150c, Gipc1, 1700019A02Rik, Fam234b, Aldh16a1, Mettl1, Ptgis, Asgr2, FAM47A-PS,
Cnn1, Kiz, Spmip6, Ccn3, Nfkb1, Stra6, Rad51b, Rpl28, Parp14, Nop10, Ifnab, Plekhg1, Dnm1l, Rtn2, Or2t26, Trap1a, Xaf1, Vmn1r19, Uprt, Cnst, Or51ah3, Rbm46, Fkbp1b, Slc23a1, Gjb3,
Zfp52, Klhl7, Nxn, Rassf9, Ccdc121, Slc25a3, Galp, Nudt13, Sprr1a, Or4a47, Cyp2j7, Chrac1, Tet2, Sdr9c7, Pde4dip, Hycc1, Or2ab1, Rcan2, Ahi1, Lratd2, Pcdh19, Rph3al, Vmn1r59, Atp13a4, Clec3a,
Lrrc36, Notch3, Lca5l, Prss40, Apool, Pdgfra, Mrps35, Rtkn2, Crtc2, Or5t18, Pgr15l, Slamf7, Ltf, Dmbx1, Bnipl, Zscan20, Ccdc110, Suclg2, Cth, Hsd17b13, Itsn2, Mep1b, Mtfr2, Cdh18, Dipk1b,
Arpp19, Stx19, Or7d9, Defb29, Aff4, Cttnbp2nl, Gata6, Ccdc61, Prmt6, Rab2a, Fbxo44, Stap1, Wfdc15b, Myoc, Ndufb2, Hcar1, Pfdn6, Asic5, Or1d2, Mucl2, Or8b36, Plbd2, Shcbp1l, Islr, Capg,
Dpep2, Tnfrsf1a, Tril, Paqr5, Ticrr, Neurl1a, Wdr83, Thg1l, Ephb4, Pgk1, Ifitm2, Ndufa6, Psmg3, Nmnat2, Ky, Abhd3, Ppargc1a, Orc2, Rgs1, Cblc, Steap1, Samd3, Aldh3b2, Tcl1b3, Atp13a3,
Vmn1r48, Pot1a, Mttp, Hspg2, Defb5, A430033K04Rik, Zfp57, Slc4a11, Lmcd1, Ascl2, Iqce, Supt7l, Aqp11, Fut9, Rsph14, Npepl1, C2, Ccdc81, Chrnd, Rai2, Casp8, Naa35, Ca6, Fxyd2, Cckar,
Sp140l2, Tgif1, Vrk2, Snrpn, Fcer2a, Ddah2, Cyp1a2, Atp8a2, St6galnac1, Zfp266, Cdc20, Lce1e, Shtn1, Vmn1r210, Dipk1c, Klhdc10, Ncoa5, Lax1, Sema3d, Prg3, Aifm2, Slc51b, Cd37, Pwwp4c, Ttll6, Adgrb1,
Gm9376, Tmem192, Defa20, Pcdha6, Slc7a7, Tpsb2, Rab15, Smad5, Acsm2, Sdc2, Vmn1r50, Tas2r104, Stard13, Vmn1r44, Brd9, Cutal, Fchsd1, Celf2, Vstm2a, Pabpc2, Ccdc169, Ap1s3, Hmgxb3, Stat5b, Babam2,
Or10ak13, Or14j2, Inha, Brs3, Ifi27l2a, Opn5, Srp68, Dynlt5, Zc3h14, Ak1, Crip3, Slco1a1, Ltb4r2, Krt40, Gpc6, Mmp1a, Or51ac3, 2310022B05Rik, Lhfpl1, Rpl24, Foxs1, Atp1a4, Ngfr, Hnrnph2, Prdm14,
Dtd1, Eif3e, Mthfd2, Zfr2, Zfp442, Arhgap30, Tex48, Ybx3, 1700016H13Rik, Evx2, Foxi2, Ptprh, Acp5, Tmem117, Prkce, Vamp8, Nos2, Gpr141, Or8b44, Or14a260, Emp2, Mindy1, Tbcd, Arhgap31, Hk1,
Dcst1, Tas2r135, Pkd1l2, Kazn, Or4x11, Gnl3l, Oosp1, Gm16405, Or5b107, Sowaha, Or11l3, Prss21, Ppp1r12c, Gm8439, Pimreg, Zfp280c, Matcap2, Ctns, Magi1, Stx1a, Or5j1, Nrip3, Bnip3l, Tesk1, Ppm1b,
Hoxc12, Gadl1, Rab33a, Adam23, Jph2, Esp36, Epb41l4a, Krtap6-3, Slc66a3, Il1r2, Rorc, Il10ra, Mrc2, AI467606, Rhbdl2, Etv1, Cd247, Thsd7b, Actr5, Or4p23, Cfap36, Zfp937, Spint2, Atp5mc3, Taf1a,
Adam24, Il17re, Aadacl4fm2, Or52l1, Klre1, Ndufa10, Or6c76, Pkib, Gorasp2, Vmn1r208, Gm11545, Trpv4, Ccdc8, Tmem191, Cdk5rap3, Gpr139, Tpbg, Ptprq, Washc1, Atp13a1, Asgr1, Smtnl2, Vmn1r207, Myzap, Rnf150,
Sfrp1, Gfi1b, BC100451, Tmc5, Ptprn, Celf4, Txnl4a, Tbc1d20, Usp15, Cyp2b9, Or1f19, Srp14, Zxdb, Pcdhga12, Auts2, Rnf103, Or13c7d, Mapk8ip2, Tnfaip3, Epm2a, Marchf3, Gimap4, Fnip2, Opn1sw, Ube3c,
Pramel1, Ung, Slc22a1, Mill1, Egln2, Ank1, Kif12, Espnl, Mrpl19, Or52r1b, Gpr143, Ddn, Mrpl11, Klrh1, 1700071K01Rik, Polr3h, Pcbd1, Pan2, Rttn, Spmap2l, Tmem222, Alkbh2, Xrcc1, Pgm2, Krtap1-4,
P2rx6, Gbp6, Arhgap18, Fgd3, Filip1, Ssh1, Gcnt2, Calhm5, Or10h1b, Scrt2, Ankfn1, Vnn1, Cfap126, Fam50a, Plch2, Zfp345, Ushbp1, Serpinf1, Wsb2, Tmem229b, Tmprss6, Btg2, Dcstamp, Smco2, Snorc,
Slc27a2, Plaat5, Poc5, Zfp551, Or10ag2, Aanat, Trarg1, Defb11, En1, 4933409G03Rik, Ptx4, Cdadc1, Gpr31c, Frs2, Cyp2a22, Mtcl3, Eif2s1, Pou3f2, Ccdc13, 1810010H24Rik, Cox17, Tnk2, Sap18b, Gm5431, Nherf4,
Sorbs2, Or4c124, Dux, Vmn1r49, Arhgef1, Tab3, Hnf1a, Lrtm2, Abcc8, Ly6k, Ccdc152, Tfdp1, Has1, Or6c38, Tfg, Cbx4, Babam1, Krt9, Zfp62, Apol6, Trhr, Tgm2, Dgkk, Gm8369, Tbx5,
Cacng5, Prl7a1, Vmn1r218, Spaca9, Fam193b, Zswim2, Csrnp1, Bpifa2, Gm11437, Ctsd, Or51a8, Vav3, E2f7, Hoxa13, Pld1, Cyp3a11, Tfap2d, 2610028H24Rik, Fpr3, Crtam, Kcnn4, Cyp2ab1, Pkhd1l1, Srgap3, Cyp26b1,
Steap3, Dpp6, Pak4, Zfpm2, Nt5c, Cela3a, Snapc1, Vmn2r4, Or52n5, Ptprc, Or5d35, Dytn, Or6c69, Nlrp4g, Mettl2, Ppfia4, Cd38, Slit2, Parp6, Mtpn, Gabra1, Nrl, Cd226, Strbp, Cd2ap,
Atcay, Rab7b, Mgst2, BC017158, Pcm1, Wnt7b, Prcd, Or8g17, Cngb3, Or8b3, Avpr1b, Tmem163, Or52n4, Vmn2r7, Dip2a, Tnfsf9, Rgr, Abhd16a, Cbarp, Pnrc1, Ifna12, Cryba1, Nfasc, Smc5, Col26a1,
Baiap3, Spata31d1a, En2, Tulp3, Tex13a, Cyp11b2, Ttyh1, Rspo2, Vamp2, Or5al7, Cdh12, Fap, Larp6, Kcnj9, Slc24a2, Hpgds, Aldoc, Cd6, Btd, Lzts2, Smco1, Marcksl1, Marchf7, Napsa, Ovol1,
Pinlyp, Pmch, Ppm1n, Spata2l, Foxi3, Ankrd2, Thy1, Blmh, Mmp16, Ereg, Rcvrn, Or8g2, Gfra3, Nbeal1, Epha10, Gm1123, Usp17ld, Sap18, Lrp1b, Il18, Ddx43, Or1e32, Or10g3b, Ugt3a1, Garin4,
Kcnip1, Phgr1, Hmgb1, Apoh, Ltb4r1, Ablim1, Or8j3c, C1ra, Tnip1, Ifit3b, Cenpu, Gabrb2, Csde1, Or4c58, Iigp1c, Or5w14, Ptchd4, Nppc, Or2j6, B3gnt5, Csrp1, Cdh16, Adh4, Pde4a, Kif2b,
Ugdh, Zdhhc21, Josd1, Olfm5, Hkdc1, Map3k2, Defa32, Cd8b1, Cited4, Gm4297, Kcnk3, Det1, Meiob, Plin1, Ccdc59, Svbp, Avpr2, Gla, Qpct, Or56a4, Cygb, Arl11, Matn3, Ampd3, Rhox3g,
Tbx4, Or10ab4, Slc16a9, Vmn1r46, Hoxb7, Cobl, Col6a6, Oca2, RBMY1A1, Cntn1, Pdha1, Ddx10, Ctss, Cdk5rap1, Frem3, Klhdc7a, Atp1b2, Hs6st1, Mical1, Chit1, Or8j3b, 2010003K11Rik, Or7g25
